BIOCARTA_SPRY_PATHWAY
Homo sapiens, MSigDB C2, Enrichment Map gene sets

Genes (15):
MAPK3, PTPRB, EGFR, GRB2, HRAS, SPRY4, SPRY2, MAP2K1, SPRY1, MAPK1, EGF, RAF1, SHC1, CBL, SOS1
